Organism: Homo sapiens
Source: ChEA3 tissue library, other lower GI
Content: genes co-expressed with the factor in samples of this tissue

Co-expressed genes (300):
ASB4, LECT2, GGNBP1, ALG10B, ZNF680, ZNF254, USP37, OR11A1, ZPBP2, PTPN4, FZD3, PUS7L, SUV39H2, TPRXL, WFDC11, CEP85L, TRIM33, TEX35, ZNF441, AL596220.1, TECRL, KCNV1, CDH12P2, ZNF736, SMC6,
ZFYVE16, ZMYM2, ZNF43, TAS2R19, CHML, ZNF37A, ATRX, AC000367.1, RP11-749H20.3, REST, ZNF37BP, CAPS2, GPR137C, ZNF780A, UGGT2, IPO11, BNIP3P40, ZNF638, ZNF678, KLHL7, DELEC1, AP000866.1, TRDMT1, PCNX4, ZNF709,
HACE1, PIAS2, BMPR1B, TMC2, ICE2, TAS2R14, G2E3, ZNF737, BNIP3P26, PDE6C, FAM120C, ZNF107, ZDHHC15, NUDT13, RUFY2, ZNF85, FAM185BP, RP11-255H23.2, ZNF84, ZNF480, FANCM, KRABD5, ZNF354C, PABPC4L, B3GAT1,
MATR3, MIB1, EFCAB7, PCM1, HTRA4, SMARCAD1, KATNBL1, DGKH, ANGEL2, TAS2R64P, SOX5, DHX36, PGBD2, HECTD2, GCSAML, PHIP, AC007000.10, AACSP1, KRR1P1, RFX3, MICU3, SMAD5, PTBP2, RGR, ZNF510,
EIF4E, IFNW1, ZNF660, MPHOSPH9, PPM1L, PPIP5K2, MTBP, HAUS6, TRPS1, RP11-484L7.2, BCLAF1, TSNAX-DISC1, SP4, ZNF184, CPN2, DZIP3, ZNF626, CLOCK, ZNF248, SCAF11, TUT4, RANBP2, TRAPPC3L, ADAM22, VNN3P,
TOGARAM1, NRG4, BRWD1, DDHD1, CLHC1, SLC39A10, ATR, RSPRY1, HNRNPR, PCDHB12, RP3-415N12.1, FAM169A, CBR4, E2F5, RP1-290F12.3, RP11-568G11.4, ZBTB37, TAS2R15P, AC073052.1, RBM26, MTX3, ZNF420, ZNF493, TMEM106B, BEND6,
TAS2R31, MTAP, ZMYM1, PHF6, RNF138, ZNF780B, FAM111B, RPS4XP5, CTTNBP2, TAS2R20, GPR180, PTAR1, RP11-453N18.1, ZNF81, OXR1, BNIP3P10, PIGN, RP1-224A6.8, TASOR, RC3H1, RP11-342L8.2, CRYZP1, RP11-673D15.7, ZNF300, FAM151B,
XRCC2, CARF, ETAA1, PRDM5, ZNF280D, CCDC14, XPO1, RIF1, ZNF14, USP45, PRKAA2, GYPE, MON2, ZNF594, RP11-210N13.1, MAP3K1, THOC1, TRIM23, QSER1, IQCF3, TRNT1, ZNF721, PIBF1, TIGD7, WRN,
NEDD1, KATNAL1, MTCYBP14, ATF2, ZNF207, CPSF6, ZNF17, MRE11, PFN1P2, USP46, POLE2, APLF, TPH2, SLFN12, GLYAT, KANSL1L, WDR35, ZNF100, SPATA6, ZNF286A, RAD51B, CCDC169, STK3, TIA1, RP11-536C10.3,
N4BP2L2, ZNF667, ZNF443, DPY19L2P1, ZNF451, NAA25, POT1, RP11-29O13.1, ZNF624, ZFP28, RNGTT, SOHLH2, ZFP1, ZNF519, NLGN1, CEP78, WHAMMP2, MIS18BP1, HIBCH, GEN1, AEBP2, INSL4, ZNF260, DPY19L1P1, ZNF484,
PRKD3, ZNF708, WDR41, PIK3C3, CYP46A1, PRORP, KCNIP4, CENPI, MRPS30, RPL7L1P10, DYNC2H1, MARCHF7, CFL1P1, RP11-420K14.6, PARPBP, CASD1, GMPS, MAP4K3, CFAP69, RUFY3, DHX40, MLH3, NPAP1, WDR36, ZNF644,
CPLANE1, SFPQ, ZNF572, GTF3C3, GCFC2, PPHLN1, CHORDC1, PPAT, PHC3, ZNF117, RP11-613F22.6, ZNF253, ATF7IP, INTS2, GNPDA2, DNM3, PHTF1, ZMYM5, CCDC138, RP11-780M14.1, HLTF, DYNAP, ZNF146, TRIM13, TMTC3

Transcription factor: ZNF93 (zinc finger protein 93)
